Organism: Candida dubliniensis CD36
Source: Gene Ontology annotations
Aspect: biological process
Evidence codes: IEA electronic annotation

Genes annotated directly: acts upstream of or within, IEA (5):
CD36_02230, RAD1, CD36_13030, RAD2, RAD14

GO term: nucleotide-excision repair involved in interstrand cross-link repair
Any nucleotide-excision repair that is involved in interstrand cross-link repair.
Identifier: GO:1901255
Synonyms: NER involved in ICL repair; NER involved in interstrand cross-link repair; nucleotide-excision repair involved in ICL repair
Parent terms: is a nucleotide-excision repair; part of interstrand cross-link repair
